mood disorder
Homo sapiens, DISEASES (Jensen lab), experiments channel; confidence from 1 to 5

A cognitive disorder that involves a disturbance in mood as the predominant underlying feature.

Identifier: DOID:3324
Synonyms: affective disorder; affective disorders; episodic mood disorder; mood disorders
Parent terms: is a cognitive disorder
Child terms with annotated genes: depressive disorder (911); bipolar disorder (59)
Further genes annotated only to more specific terms: 938

Genes annotated directly: confidence 1, TIGA (12):
RELN, TNNC1, STAB1, SLC26A5, SV2C, PDE4B, NT5DC2, IQGAP2, NISCH, UQCC5, ORC5, PBRM1
